microRNA set: glutaminyl-tRNA synthase (glutamine-hydrolyzing) activity (GO:0050567)
Species: Mus musculus
Database: miEAA, GO Annotations indirect mature

microRNAs (14):
- mmu-miR-1187
- mmu-miR-1198-5p
- mmu-miR-297a-5p
- mmu-miR-297b-5p
- mmu-miR-297c-5p
- mmu-miR-466a-5p
- mmu-miR-466d-5p
- mmu-miR-466e-5p
- mmu-miR-466i-5p
- mmu-miR-466k
- mmu-miR-466l-5p
- mmu-miR-466p-5p
- mmu-miR-511-3p
- mmu-miR-881-3p
